posterior part of anterior hypothalamic nucleus
Mus musculus (genes given as human orthologs), Harmonizome dataset Allen Brain Atlas Adult Mouse Brain Tissue Gene Expression Profiles

Set type: tissue
Association: gene-tissue associations by differential expression of gene across tissues
Measurement: gene expression by in situ hybridization

High expression (692):
ADRA2A AMHR2 C5 LY96 NAPEPLD HCRT TTLL8 GPR50 MINDY4 LRRC72 SLC12A4 PFDN5 TRIM45 CCDC78 GRAP NTPCR SULT2B1 CSN2 TMX1 TMX4 ZNF519 KDELR2 CCL24 RS1 RDH14
WFDC5 PRRT4 HEXIM2 CDC7 CAMSAP1 ATAD5 EFCAB9 RPL31 MAK TMEM222 FBXL20 YOD1 NKAIN2 COL22A1 CTXN2 MAP1S OS9 NEU2 PMCH ABRACL N4BP1 PUSL1 FAM216A APOA5 ART5
TMEM50A TMED10 ASCL2 NIPAL3 GNAT1 CGREF1 TBPL2 SELP OR56A3 DARS2 ECEL1 PAPOLB TRIP6 TACR3 HSPA13 SPATA24 RBM6 EEF1G HYOU1 PLOD2 FXYD6 POLDIP3 CLEC1B IFNE OIT3
ATP8A1 ACADSB TRHR ITGA8 GART MAPK15 OR5AR1 DAPL1 UCN3 DTNA SIGLECL1 COL4A4 TBC1D8B AMY2B TMED7 DNAJC10 ANKRD1 NEMP2 TENT5A EPO NENF MESD ZBTB5 SPTLC3 ATG2B
UPP2 CHRM5 SLC37A1 ATOH1 ZNF25 GALR1 REV3L SWSAP1 ATXN7L3B GPLD1 NDUFAF8 ANKRD2 PIGL LOC728392 ALDH1A3 KRT8 IL27RA MEMO1 RTL5 MARCHF7 UMPS ZSWIM2 PRMT6 CYP2J2 PDXK
RIPK2 NHLRC3 ANKRD65 HAP1 ZMYM5 TLR9 CIB3 SNAPC1 UTP14C CLDN17 ASL EPCAM PGRMC1 SLC1A4 SETD5 NR5A1 NAA20 GYS2 PITHD1 RAB39B TTC12 ALDH4A1 LRIT2 GLG1 CEP170
IQCB1 QPCTL KCNQ1 PCDH9 AK2 B3GNT1 SAMSN1 PIGV FBXO10 LRRC36 PPP1R14C SARAF BLTP1 NOVA1 GOT1L1 OXT SNAPC3 FGFR3 GAL ADCY7 RRP7A ADGRG1 CHEK2 CCNC TRA2B
ZNF830 TSPAN32 FAM20B ZNF280D NR0B1 C4orf33 ELF1 RBM28 NAGS SSR4 RAB5C NTSR2 PPP1R18 BMPER PRKD3 CLPP OOEP SLC16A3 ZNF91 BHMT2 DYNLT4 SPAG7 DYNLRB1 CCDC180 SPAG16
ZFR ZNF407 SMAD5 ATE1 BAHCC1 POU5F2 CRYBG2 ALK WSB1 DNAJB9 ZPBP MSH4 FRAT1 GRAMD1A FHL1 ATP13A4 ARMCX1 RRM2B PRMT1 RCN1 SLC44A2 CNGA4 UQCC2 NGB ARFGAP2
KDM5A CPA4 USP29 GPR101 RIMKLB PSMB4 TMEM87B GALNS MOSPD2 BIRC3 GRPR RBM14 BUB3 TXNDC17 DKK2 CPLANE1 BLOC1S2 RBSN SYCE3 SEMA4F IL33R GNAI2 TNFRSF8 MARK2 LRRC15
ITIH3 SMARCA5 SLC41A1 RCN2 FEZF1 ODAD4 DYNC2H1 AFP ADAMTS1 GNL3L TUBGCP3 EDC4 ORMDL1 OBI1 GALNT2 ZCCHC18 CHID1 VPS33A PCSK1 GRM6 F2RL2 ZNF23 RAB3GAP2 S100A13 IGSF8
HUWE1 TIMP1 PSMG1 SSR1 USP22 AIDA PNPLA1 KCNK7 ATG4A FAM162B DAB2 ASB4 CHMP2A LONRF3 EXOC3 TDRD6 GET1 MCFD2 GTF3C2 SLC33A2 CLCN5 TRO MOSMO AHCY DPH2
MAP3K19 BMX TAS1R1 PACC1 FBXO17 C5orf34 ZFP57 GDPD3 BEX4 CYP1A1 SLC29A3 IFNLR1 FAH FGFRL1 NNAT PXYLP1 OTP KCTD10 CCDC146 GPS1 FBXO43 ODF4 TEDDM1 RPN2 CNPY3
PRPSAP2 WRNIP1 ECE2 PRMT2 DRAP1 GUCD1 HMCN1 OR8D4 LARS2 ZFYVE16 KPLCE RPAP1 RAI14 RBM11 GPR17 GPALPP1 MMP20 FGGY GPR171 DISP3 POT1 DOK2 NPHP3 CD300LB SUMO3
GRTP1 IFIT1 ANKRD22 RPAIN SPCS2 ADGRE5 MARVELD3 TBCK SRP72 B4GALT4 RAVER1 CHD1L ALG5 EHHADH RAB2A SLC5A12 RAD54B CFAP45 HORMAD1 TMEM126A SIN3B ZMYM4 LMBR1 CDK1 FAM229B
ZCWPW1 BCAM EIF4E TMPO PLA2G1B CNN2 MRNIP PRPF6 CCDC116 PRPF19 ACVR2B AGXT2 PAM ICA1L LAPTM5 CEBPA TIAL1 ZFP64 PCDHA11 BBS9 MICOS13 OPRK1 CUTC MRGPRE GNL3
EIF4E3 PSEN1 SYNJ2BP SUMO1 FAM174C SAMHD1 SENP7 CDH4 DLK1 ALDOB EBPL BHLHE23 SLC13A5 KLKB1 SDHAF3 SHISA5 LYPD6 THAP4 ARHGAP4 SYCE1 PDGFRA GANAB AGPAT1 SSB ANKRD24
SEC61A2 TLL2 NALCN DDX3Y SEC61G ALOX15 MYOCD RXFP3 RAB27B COL6A6 EIF4EBP1 MOV10 NUDT18 EMP1 ANKRD23 SUPT6H RSPH3 RAC3 PKD1L1 PTH1R AKR7A2 WASHC3 NFATC3 LY6H MST1
RAB9A MTNAP1 SGMS1 DICER1 CERS4 BICDL2 LRRC46 CDHR2 RNF25 GRP ARHGAP27 DONSON NLRC4 CCDC82 MARCHF3 FBXL19 TRAF3IP2 EED GBP5 BANK1 CASKIN1 CLCA2 VAX1 FAM161A BAK1
PLAGL1 IL13RA2 ANAPC4 LIPK NKTR FAM3C HAUS6 HSPE1 GAP43 SNX22 FSCN2 NUP205 TFR2 KLHL21 ZDBF2 MARCHF1 AURKC KMT2E ABAT TMEM9 NYNRIN LGALS8 PRKRIP1 FAIM2 GNA14
UBE2H SST ESYT3 CAPN6 FLCN CEACAM20 OR8H1 RAB9B SLC13A1 IL17F XPC RNF207 CLDN12 GCK LCA5 BRCA1 IPO9 RPS14 XRCC4 ZSWIM5 CISH ARTN UNC80 VKORC1L1 VSIG8
TGDS BMP10 OTX1 TRAPPC14 RFC5 GASK1A SHC2 RING1 DDX50 PNMA3 SDC2 TPH1 NSUN6 PASK SLC46A2 CFAP54 CD177 RPL10 MID2 CPXM1 LIMK1 ZNF639 MORC3 PEG10 PIM2
STARD3NL TM7SF3 ALDH3B1 BRD1 MAGEL2 ALG6 ASPM DNAI3 FLT3LG PGAP1 GJB3 CTTNBP2NL UCHL3 KANSL2 YY1 ERP29 RPN1 KCNMB1 PCYOX1 KCNIP4 VGLL2 RBM8A CPSF4 VTI1B C10orf53
URI1 SART1 NEO1 PDIA6 SCRG1 ARVCF RPS6KA4 KIFAP3 SASH3 DEDD CALCR RPS12 FRMPD2 LIN28B PTBP1 GPX3 NSG2 PSME1 CLCN7 TWIST2 PCDH18 ANGPT1 MLST8 UGT2A2 STK31
AGBL2 SIL1 KLK12 IGSF1 BDH2 TSLIG2 WDR41 OGFOD1 XRRA1 ORMDL3 USP11 TGFB1 HMBS MUC15 SAMD14 SPCS1 DCTN4 MAN2B2 TMEM175 PPP6R3 MYD88 PAPLN ADAM30 GUF1 CPSF7
LAT F8 PNPLA5 IRF8 DDOST ZNF445 KIF16B USP37 NUDT13 OVCH2 CUL7 PARM1 SOX11 IFI44L MINAR2 RPL3L RWDD2A FNDC9 TMEM183A ITGA10 TMEM67 HECTD4 ZCCHC3 DEPTOR CYP21A2
PRPF3 PRDM6 NFKB2 EZH2 PLA2G6 DNAJB8 OR2T6 GABRQ RPL11 FOXJ1 IFT52 DNAJC11 RPS8 ARL4A IST1 DNMT3L INTS3 LRRC18 AP3D1 RP1L1 PNMA5 PKD2L2 RABL2A STAG3 LRRC10
SV2A BAIAP3 UGDH PTGER1 CDC25A KLHDC8B ARHGEF40 IDH1 YWHAG POC1B TAOK2 RPS17 RSPO1 OVGP1 RDH10 NGF ASIC3

Low expression (573):
TMEM42, SLC37A4, SMAD6, LRP4, UNC50, PKIB, ARHGEF19, SPECC1, C8B, TBXA2R, C11orf86, ZNF770, HOATZ, CCDC157, ADTRP, PPP1R14D, CABCOCO1, KLHL27, AHDC1, MFSD8, ASB11, TKTL2, LIAT1, HARBI1, CCNA1,
IER5, ALG1, ITGB4, HMGCL, LRRC39, GATA6, RFT1, ATF7IP2, CD7, HLTF, SLC5A6, ZAR1, DIO3, MYBPHL, FBXL14, CYP4A11, ERF, CPA2, STPG3, ANKRD12, PTCD3, CD40LG, FAM78A, BHLHA9, POP1,
MAD2L2, ZNF274, TAFA4, PDLIM4, ZBTB45, SUCNR1, LRRC56, KLHL6, NETO2, ZDHHC3, GARIN5B, OR2C1, AMTN, PCCB, MAN2A1, MRPL46, CAV2, PLEC, ST3GAL6, ICE2, LACTB, PABPC1L, OTC, KDM7A, HSPB1,
ZWILCH, OSM, A4GNT, SNX17, SLC25A46, LRCH4, METTL4, BZW2, WDR73, MROH9, MRPL55, TXLNA, GNA13, GPR150, CBY2, RASEF, DNM2, DGKZ, FUT1, BTBD16, TTLL6, HERPUD2, MYO5B, REPS2, ROBO4,
KIF9, RAB19, RNF19A, TAF5L, ADRA1D, OTOP1, DAZ2, EXOC2, ACTC1, SCTR, ADAM11, F2RL3, USP42, SLC46A1, SH2D4A, ARL13B, TCF20, FBXO24, FAM219B, VNN1, PDZK1IP1, ANKRD53, OR6B1, PXMP4, CDCP1,
MRPL24, PHF21A, AK7, PDE6A, IGFBP6, KCNK6, DUOXA2, EPHA2, DNAI1, NHP2, S100A14, CLEC16A, TMEM213, HYAL2, SPIC, REN, LRG1, PARP10, SMAD3, RAB7A, LAS1L, SGMS2, CAPN1, ASGR1, AADACL4,
C15orf61, POLR2H, RSPO4, CENPO, APOBEC4, GTSF1L, ZBTB48, MKKS, IRF4, SCARF2, FABP6, TNFSF12, PLEKHO2, TUFT1, FGD4, SUN2, CCDC93, C19orf67, PKN3, OAZ3, GPKOW, CCDC174, BIN1, PABPC1, PLPP6,
MAP1A, NECAP2, MMP2, XYLB, HEPACAM2, SPRY3, GRXCR1, IFT20, SPAG9, POLD3, IRAK4, IL9R, TMEM135, CLEC4F, DNA2, TMED5, GINS3, TBP, ZNF22, UMODL1, HOXA6, SOAT1, FAF1, COPS9, TBC1D22A,
INTS6L, PHLDA2, LRRTM3, KCTD17, BRCC3, PLA2G4B, DMRT2, CFAP70, POP7, FCAMR, RNF182, RAB11B, TLCD3A, PIGO, KCNMB2, PPARGC1B, HES2, SLC36A3, LDLRAD3, KATNIP, ACTR6, APOA4, ACTA1, KLK8, RAB32,
POLR2G, SLC12A8, PACSIN3, ZNF282, MFRP, ASCC1, ADORA1, CYP39A1, HOXD12, EQTN, SOCS4, MAPK14, CYB5D2, FBXO47, STK10, POLR1B, AMDHD1, PCGF3, SCN1B, GPCPD1, IMP3, RNF181, SCUBE1, TNFRSF25, UBE2G1,
IL31RA, DDIT4, MZB1, AGBL1, NFIB, ZBTB43, TAP1, CHIT1, IFNGR2, S100A3, SLC38A9, KANK2, CPLX3, PRADC1, ZNF174, FMC1, UBTD2, SPTB, PTAFR, GPR18, LAMC3, SERTAD3, FAM171A2, RPF1, RUMY1,
PTPRE, SLC25A53, TRIM71, RBAK, ANKRD29, PTCHD3, GPR157, HEATR3, CPN1, POLRMT, MBLAC2, NDUFAF4, UPP1, ATP1A1, HOXB9, TAAR6, HOXD3, CLEC12B, POMT1, OR51D1, LGI2, NCAPD2, TBX22, SNAP23, GBP6,
SPTY2D1, TMA16, PNPT1, ZC3H4, CSTF1, TMTC2, MRGPRX1, PCP2, POLR3G, PEX10, ATG4C, PDGFB, SLC30A8, MAN2A2, GLCCI1, RNF4, SLC4A10, COL5A1, RBPJ, CTBS, FBXO2, GXYLT2, IKZF5, F13B, PLEKHD1,
LPCAT4, TTC9, POLR1F, MTHFD1L, DPPA2, SLC16A1, KLC3, CCNI, SF3B5, TMEM132C, NDUFV1, TOB2, DUSP12, RAP1GDS1, MLLT6, MLLT10, C1QTNF5, DPH1, TRAK1, ZNF438, COL8A1, CFAP251, PRKAG3, B2M, OFD1,
TRDMT1, RTL4, SLC28A1, GPR143, ZNF710, NOBOX, GORAB, KLHL31, TMEM140, LPIN3, DCPH1, PEX26, TSHZ1, MVP, TSFM, TRIM10, TRIM33, SLC26A4, VWA3B, NUDT22, PKD1L3, SORT1, PEBP1, DHX38, NHSL1,
TMEM60, DIAPH1, PRXL2C, IFT88, PIGC, HIF1AN, TTC23, KLF11, SLC22A25, TP63, SELENOI, GAPDH, FBXO31, LYG1, FIRRM, H3C8, THEM6, MYOC, KRT35, SLC37A2, PRPF8, ADGRG3, SEPTIN12, FNDC4, SCMH1,
ANKLE1, CCDC14, TSEN54, CCL13, POLL, SNTB2, TIGAR, DVL3, ATP6V1G3, NEK6, ZBTB18, APOL2, LMOD2, TFDP2, PODN, MUCL3, LRIG2, CAMTA2, MPP7, MCU, POP5, PRPS2, LAMTOR3, YIPF7, AQP7,
MUC5B, NCF1, PAIP1, SYNJ2, P2RX4, ATG14, TMEM116, IL25, ARHGAP22, MLXIPL, HOXA9, PRKAG1, TIPRL, LAMP5, PRKCI, LRRC10B, MYBL2, APOBEC2, CENATAC, KHDC4, GRM4, DLGAP4, UBQLN3, MDK, MAP1LC3A,
CHST15, PSD4, ZNF426, ANKRD13C, NFATC4, UQCC6, TSPAN9, ADAD1, BAZ1A, EIF5B, TPPP2, BCL2L15, NUDT5, IRAK1BP1, AIFM1, HSPB2, SLC35C1, MED23, SF3B3, UBAC1, PYGO2, STAR, ZFP37, BMP6, LTB,
TRIM6, CHLSN, TRAF2, AIRE, SPATA3, FLNC, PTGES, C3, C1QTNF12, GPATCH2, TNNI2, ACBD6, OSTF1, ABCA6, EMILIN3, ATP2B2, RTF2, PTN, ECRG4, JMJD6, TAS2R14, TC2N, PRRT3, MAP7D1, MTRF1L,
SLCO4A1, ZNF212, ZFAND1, TMED6, DLGAP2, HDLBP, CAMK2G, ZZZ3, FLT4, NIPBL, COX10, FAM228B, CFAP91, HOXC10, DDX19A, PSENEN, TTN, RXFP4, ACER1, PLK1, SLC29A2, TGIF2, RGS19, GPRIN3, MFAP4,
LYSMD2, MYSM1, ZNF513, AMER1, CD4, DCAF17, MANBAL, GTF2A1, TMEM177, WDR19, GUCA2A, ABCA5, UBE2D1, UBASH3A, CERK, SETD7, MELTF, PGBD1, STMND1, IL23A, GPR160, CFAP53, RAB8A, SMO, KRT32,
PABPN1L, CRB2, E2F4, MOB3C, ATXN7L3, NOL10, DHDH, NOX1, PFN3, KPNA4, MAGEA10, CYP1A2, B3GNT3, HOXD1, LSR, TESC, C8orf33, PRRG1, FBXW7, INSYN1, TP53INP2, ZFP62, ARL6IP6
